Set: RISC complex (GO:0016442)
Species: Caenorhabditis elegans
Database: WormEnrichr library GO Cellular Component AutoRIF
Set type: genes linked to the term through PubMed papers that mention both

Genes (53):
- hbl-1 (C2H2-type domain-containing protein;Hunchback-like protein)
- drh-3 (Helicase ATP-binding domain-containing protein)
- ergo-1 (Piwi domain-containing protein;Piwi-like protein ergo-1)
- ced-3 (Cell death protein 3 subunit p17)
- lin-46 (MoeA N-terminal and linker domain-containing protein)
- emb-4 (AAA_12 domain-containing protein;DNA2/NAM7 helicase-like C-terminal domain-containing protein;Intron-binding protein aquarius)
- ekl-1 (Tudor domain-containing protein)
- ego-1 (RNA-directed RNA polymerase)
- teg-1 (GYF domain-containing protein)
- rde-4 (DRBM domain-containing protein)
- cog-1 (Homeobox domain-containing protein)
- alg-3 (Argonaute (plant)-Like Gene)
- alg-1 (Protein argonaute-1)
- dcs-1 (5'-(N(7)-methyl 5'-triphosphoguanosine)-;m7GpppX diphosphatase)
- sqst-1 (ZZ-type domain-containing protein)
- rde-1 (Piwi domain-containing protein)
- alg-2 (Protein argonaute-1)
- rde-12 (DEAD-box ATP-dependent RNA helicase rde-12)
- smo-1 (Small ubiquitin-related modifier)
- rde-10 (RNA interference defective protein 10)
- rsd-6 (Tudor domain-containing protein)
- hrde-1 (Argonaute protein hrde-1)
- ain-1 (ALG-1 INteracting protein)
- xrn-1 (5'-3' exoribonuclease 1)
- mes-4 (Histone-lysine N-methyltransferase mes-4)
- sdn-1 (Syndecan;putative syndecan)
- eri-5 (Protein kinase domain-containing protein;Tudor domain-containing protein)
- rsd-2 (AF-9 ANC1 homology domain-containing protein;RSD-2 domain-containing protein)
- ain-2 (ALG-1)
- rde-11 (RNA interference defective protein 11)
- fbf-1 (Fem-3 mRNA-binding factor 1)
- mrpl-36 (Ribosomal protein)
- let-711 (CCR4-NOT transcription complex subunit let-711)
- lin-14 (Protein lin-14)
- rnst-2 (Ribonuclease T2 protein rnst-2)
- ntl-9 (CCR4-NOT transcription complex subunit 9)
- tsn-1 (Staphylococcal nuclease domain-containing protein 1)
- disl-2 (DIS3-like exonuclease 2)
- vig-1 (Hyaluronan/mRNA-binding protein domain-containing protein)
- wago-4 (Argonaute protein wago-4)
- mrg-1 (Mortality factor related protein 1)
- ccr-4 (poly(A)-specific ribonuclease)
- wago-1 (Argonaute protein wago-1)
- eef-1A.2 (Elongation factor 1-alpha)
- nhl-2 (B box-type domain-containing protein)
- haf-6 (ABC transporter ATP-binding protein;Mitochondrial potassium channel ATP-binding subunit)
- cgh-1 (ATP-dependent RNA helicase cgh-1)
- let-60 (Ras protein let-60)
- unc-3 (Transcription factor unc-3)
- arl-8 (ADP-ribosylation factor-like protein 8B)
- lin-35 (Retinoblastoma-like protein homolog lin-35)
- lin-28 (Protein lin-28)
- eri-12 (Enhanced RNAI (RNA interference))
